Organism: Rattus norvegicus
Source: Rat Genome Database disease ontology annotations
Evidence codes: ISO sequence orthology

Genes annotated directly (3):
- Il2rb (interleukin 2 receptor subunit beta): ameliorates, ISO PMID:21301182
- Il33 (interleukin 33): treatment, ISO PMID:25912172
- Mir146a (microRNA 146a): exacerbates, ISO PMID:25024218

Further genes annotated to more specific terms (85):
Abo, Actr3, Ager, Aicda, Alb, Aldh1a2, Bud31, Ccl11, Cd1d1, Cd209a, Cd274, Cd40, Cd86, Clec4m, Ctla4, Ctsb, Cyp1a1, Fas, Faslg, Foxp1, Glud1, Hba-a2, Hbb-b1, Ifng, Igf2,
Ihh, Il10, Il13, Il17a, Il17f, Il18, Il1r1, Il1rl1, Il2, Il22, Il3, Il4, Il5, Il6, Krt18, Lta, Mag, Map3k8, Mbp, Mir192, Mir223, Mobp, Mpo, Muc13, Muc17,
Muc2, Muc4, Muc5ac, Nfkb1, Nfkb2, Nos2, Olig2, Pdcd1, Pik3r1, Plau, Prdx1, Prg2, Rassf1, RT1-Ba, RT1-Bb, RT1-Db1, RT1-Ha, Serpinf1, Serpinh1, Slc17a8, Slc6a4, Sod1, Stat6, Sting1, Tf,
Tff2, Timd4, Timp3, Tlr2, Tlr4, Tlr9, Tnf, Tnfrsf1a, Trem1, Tslp

Disease: parasitic helminthiasis infectious disease
A parasitic infectious disease that occurs when part of the body is infested with parasitic worms such as cestodes, nematodes and trematodes.
Identifier: DOID:883
Synonyms: helminthiases; helminthiasis; helminth infection; helminthosis; nematomorpha infection; nematomorpha infections
Parent terms: is a parasitic infectious disease
Child terms with annotated genes: hymenolepiasis (2); trichostrongyloidiasis (1); clonorchiasis (4); echinococcosis (15); Central Nervous System Helminthiasis (7); Intestinal Helminthiasis (10); Nematode Infections (42); Trematode Infections (37); Animal Helminthiasis (4); Cestode Infections (16)
